mitochondrion distribution
Danio rerio, Gene Ontology annotations

Any process that establishes the spatial arrangement of mitochondria between and within cells.

Identifier: GO:0048311
Synonyms: distribution of mitochondria; mitochondrial distribution
Parent terms: is a mitochondrion localization
Child terms with annotated genes: intracellular distribution of mitochondria (3)
Aspect: biological process
Evidence codes: IBA biological aspect of ancestor

Genes annotated directly (1):
- trak1a (trafficking protein, kinesin binding 1a): involved in, IBA

Further genes annotated to more specific terms (3):
cluhb, cluha, dnm1l
